# Autoamputation of digits

Organism: Homo sapiens
Source: DisGeNET, all sources
Class: Finding

Score 0.1 to 0.3 (8):
- KIF1A (kinesin family member 1A)
- GJB2 (gap junction protein beta 2)
- KRT1 (keratin 1)
- NTRK1 (neurotrophic receptor tyrosine kinase 1)
- SCN9A (sodium voltage-gated channel alpha subunit 9)
- TGM1 (transglutaminase 1)
- RETREG1 (reticulophagy regulator 1)
- WNK1 (WNK lysine deficient protein kinase 1)

UMLS: C1852289
